Organism: Gallus gallus
Source: Gene Ontology annotations
Aspect: molecular function
Evidence codes: IBA biological aspect of ancestor; IEA electronic annotation

Genes annotated directly (2):
- CPTP (ceramide-1-phosphate transfer protein): enables, IBA; IEA
- PLA2G4A (phospholipase A2 group IVA): enables, IEA

GO term: ceramide 1-phosphate binding
Binding to ceramide 1-phosphate.
Identifier: GO:1902387
Parent terms: is a phospholipid binding; is a anion binding; is a ceramide binding
